# Progressive Muscle Weakness MP:0000748

Organism: Mus musculus
Source: Enrichr library MGI Mammalian Phenotype Level 4 2024
Set type: genes associated with a phenotype
Resource: http://www.informatics.jax.org/

Genes (30):
- Kif1b (kinesin family member 1B)
- Sod1 (superoxide dismutase 1, soluble)
- Scn8a (sodium channel, voltage-gated, type VIII, alpha)
- Psap (prosaposin)
- Dnajc5 (DnaJ heat shock protein family (Hsp40) member C5)
- Gas7 (growth arrest specific 7)
- Des (desmin)
- Clp1 (CLP1, cleavage and polyadenylation factor I subunit)
- Tbce (tubulin-specific chaperone E)
- Lmna (lamin A)
- Ar (androgen receptor)
- Dmpk (dystrophia myotonica-protein kinase)
- Neb (nebulin)
- Dysf (dysferlin)
- Zmpste24 (zinc metallopeptidase, STE24)
- Sgcg (sarcoglycan, gamma (dystrophin-associated glycoprotein))
- Vegfa (vascular endothelial growth factor A)
- Gnptab (N-acetylglucosamine-1-phosphate transferase, alpha and beta subunits)
- Gaa (glucosidase, alpha, acid)
- Mdga2 (MAM domain containing glycosylphosphatidylinositol anchor 2)
- Lama2 (laminin, alpha 2)
- Gmppa (GDP-mannose pyrophosphorylase A)
- Musk (muscle, skeletal, receptor tyrosine kinase)
- Dnajc11 (DnaJ heat shock protein family (Hsp40) member C11)
- Vcp (valosin containing protein)
- Afg3l2 (AFG3-like AAA ATPase 2)
- Usp14 (ubiquitin specific peptidase 14)
- Gan (giant axonal neuropathy)
- Galc (galactosylceramidase)
- Mtm1 (X-linked myotubular myopathy gene 1)
